regulation of cyclin-dependent protein serine/threonine kinase activity
Homo sapiens, Gene Ontology annotations

Any process that modulates the frequency, rate or extent of cyclin-dependent protein serine/threonine kinase activity.

Identifier: GO:0000079
Synonyms: regulation of CDK activity
Parent terms: is a regulation of protein serine/threonine kinase activity
Child terms with annotated genes: negative regulation of cyclin-dependent protein serine/threonine kinase activity (7); positive regulation of cyclin-dependent protein serine/threonine kinase activity (2)
Aspect: biological process
Evidence codes: IDA direct assay; IMP mutant phenotype; ISS sequence or structural similarity; TAS traceable author statement

Genes annotated directly (22):
- CDC25C (cell division cycle 25C): involved in, TAS PMID:11139144
- CDKN3 (cyclin dependent kinase inhibitor 3): involved in, TAS PMID:8242750
- CDK5R2 (cyclin dependent kinase 5 regulatory subunit 2): involved in, TAS PMID:7592934
- CDC37 (cell division cycle 37, HSP90 cochaperone): involved in, TAS PMID:8666233
- BLM (BLM RecQ like helicase): involved in, IMP PMID:15604258
- CDKN1B (cyclin dependent kinase inhibitor 1B): involved in, IDA (has input CDK2) PMID:8033212
- BCCIP (BRCA2 and CDKN1A interacting protein): acts upstream of or within, IDA PMID:10878006 | involved in, TAS PMID:10878006
- CCNT2 (cyclin T2): involved in, TAS PMID:9499409
- DIRAS3 (DIRAS family GTPase 3): involved in, TAS PMID:9874798
- CDC6 (cell division cycle 6): involved in, TAS PMID:9566895
- GTF2H1 (general transcription factor IIH subunit 1): involved in, TAS PMID:7533895
- CDK5RAP3 (CDK5 regulatory subunit associated protein 3): involved in, ISS
- CDC25A (cell division cycle 25A): involved in, TAS PMID:7667636
- CCNK (cyclin K): involved in, TAS PMID:9632813
- CDK5R1 (cyclin dependent kinase 5 regulatory subunit 1): involved in, TAS PMID:7592934
- HERC5 (HECT and RLD domain containing E3 ubiquitin protein ligase 5): involved in, TAS PMID:10581175
- CCNG1 (cyclin G1): involved in, TAS PMID:8626390
- CCNE2 (cyclin E2): involved in, TAS PMID:9840943
- SERTAD1 (SERTA domain containing 1): involved in, TAS PMID:6434876
- GADD45A (growth arrest and DNA damage inducible alpha): involved in, TAS PMID:10747892
- PKMYT1 (protein kinase, membrane associated tyrosine/threonine 1): involved in, TAS PMID:9001210
- CCNT1 (cyclin T1): involved in, TAS PMID:9499409

Further genes annotated to more specific terms (9):
PSMD10 CDK5RAP1 INCA1 LATS2 CDKN2A CCNY LATS1 APC TFAP4
